Organism: Arabidopsis thaliana
Source: AGRIS AtRegNet

Confirmed direct targets, PMID 25533953 (1):
- CCoAOMT1 (S-adenosyl-L-methionine-dependent methyltransferases superfamily protein)

Transcription factor: RRTF1 (AT4G34410)
